PD018254
Homo sapiens, Probes & Drugs

Targets (4):
- ALOX12 (arachidonate 12-lipoxygenase, 12S type): covalent; biochemical pActivity 5.1
- ALOX15 (arachidonate 15-lipoxygenase): covalent; biochemical pActivity 4.97
- ALOX5 (arachidonate 5-lipoxygenase): covalent
- ALOX15B (arachidonate 15-lipoxygenase type B): covalent
